# transsulfuration

Organism: Escherichia coli K-12
Source: Gene Ontology annotations
Aspect: biological process
Evidence codes: IBA biological aspect of ancestor; IEA electronic annotation

The interconversion of homocysteine and cysteine via cystathionine. In contrast with enteric bacteria and mammals, Saccharomyces cerevisiae has two transsulfuration pathways employing two separate sets of enzymes.

Genes annotated directly (2):
- metB (O-succinylhomoserine(thiol)-lyase/O-succinylhomoserine lyase): involved in, IEA; IBA
- metC (cystathionine beta-lyase/L-cysteine desulfhydrase/alanine racemase): involved in, IEA

Identifier: GO:0019346
Synonyms: transsulphuration
Parent terms: is a homocysteine metabolic process; is a proteinogenic amino acid metabolic process
